RET1
Saccharomyces cerevisiae, YeastEnrichr library PPI Hubs BioGRID 2018

Set type: interaction partners of the named gene

Genes (58):
- BDP1 (transcription factor TFIIIB subunit BDP1)
- BRF1 (transcription factor TFIIIB subunit BRF1)
- BUD27 (prefoldin-like protein)
- CHD1 (chromatin-remodeling ATPase CHD1)
- CLB3 (B-type cyclin CLB3)
- CMR1 (Cmr1p)
- CSE4 (centromeric DNA-binding histone H3-like protein CSE4)
- DHH1 (DExD/H-box ATP-dependent RNA helicase DHH1)
- DSN1 (MIND complex subunit DSN1)
- HHF1 (histone H4)
- HHF2 (histone H4)
- HHT1 (histone H3)
- HHT2 (histone H3)
- HTA1 (histone H2A)
- HTA2 (histone H2A)
- HTB1 (histone H2B)
- HTB2 (histone H2B)
- IRE1 (bifunctional endoribonuclease/protein kinase IRE1)
- ISW1 (chromatin-remodeling ATPase ISW1)
- KSP1 (putative serine/threonine protein kinase KSP1)
- MAF1 (RNA polymerase III-inhibiting protein MAF1)
- MAG1 (DNA-3-methyladenine glycosylase II)
- MCK1 (serine/threonine/tyrosine protein kinase MCK1)
- MDH3 (malate dehydrogenase MDH3)
- MKK1 (mitogen-activated protein kinase kinase MKK1)
- MMS22 (Mms22p)
- NAB2 (mRNA-binding protein NAB2)
- NPA3 (GTPase NPA3)
- PAT1 (deadenylation-dependent mRNA-decapping factor PAT1)
- PDE2 (3',5'-cyclic-nucleotide phosphodiesterase PDE2)
- PUF3 (mRNA-binding protein PUF3)
- RPB10 (DNA-directed RNA polymerase core subunit RPB10)
- RPB5 (DNA-directed RNA polymerase core subunit RPB5)
- RPB8 (DNA-directed RNA polymerase core subunit RPB8)
- RPC10 (DNA-directed RNA polymerase core subunit RPC10)
- RPC11 (DNA-directed RNA polymerase III core subunit RPC11)
- RPC17 (DNA-directed RNA polymerase III subunit RPC17)
- RPC19 (DNA-directed RNA polymerase core subunit RPC19)
- RPC25 (DNA-directed RNA polymerase III subunit RPC25)
- RPC31 (DNA-directed RNA polymerase III subunit C31)
- RPC34 (DNA-directed RNA polymerase III subunit C34)
- RPC37 (DNA-directed RNA polymerase III subunit C37)
- RPC40 (DNA-directed RNA polymerase core subunit RPC40)
- RPC53 (DNA-directed RNA polymerase III subunit C53)
- RPC82 (DNA-directed RNA polymerase III subunit C82)
- RPO26 (DNA-directed RNA polymerase core subunit RPO26)
- RPO31 (DNA-directed RNA polymerase III core subunit RPO31)
- RSC8 (Rsc8p)
- RVB2 (RuvB family ATP-dependent DNA helicase reptin)
- SPB4 (ATP-dependent RNA helicase SPB4)
- SSB1 (Hsp70 family ATPase SSB1)
- SSB2 (Hsp70 family ATPase SSB2)
- TAF10 (Taf10p)
- VAM6 (Vam6p)
- WSS1 (metalloendopeptidase WSS1)
- YGRCTY1-2
- YPR015C (uncharacterized protein)
- YTA7 (chromatin segregase YTA7)
